# Cell cycle: phosphatase

Organism: Caenorhabditis elegans
Source: WormCat

Genes (4):
cdc-25.1 cdc-14 cdc-25.2 cdc-25.3
